Unstable angina pectoris
Homo sapiens, miEAA, MNDR precursor

microRNAs (2):
- hsa-mir-1-1
- hsa-mir-133a-1
